microRNA set: C1orf112
Species: Homo sapiens
Database: miEAA, NPInter precursor

microRNAs (2):
hsa-mir-1296 hsa-mir-320a
